Regulator (lncRNA or gene): LINC01088 (long independently transcribed non-coding RNA 1088)
Species: Homo sapiens
Database: LncTarD

Positively regulated targets (1):
- EZH2 (enhancer of zeste 2 polycomb repressive complex 2 subunit): Non-small cell lung cancer, interact with protein, cell proliferation(+);tumorigenesis(+); PMID 31811854

Negatively regulated targets (1):
- CDKN1A (cyclin dependent kinase inhibitor 1A): Non-small cell lung cancer, cell proliferation(+);tumorigenesis(+); PMID 31811854
